pronephric glomerulus development
Danio rerio, FishEnrichr library Phenotype GeneRIF

Set type: genes linked to the term through PubMed papers that mention both

Genes (17):
osr1, mecom, wt1a, bcl2a, p4ha2, cdc42, nphs1, pals1a, kirrel2, rac1a, fat1a, etv4, notch1a, mt-co2, ponzr1, vhl, tp53
